Organism: Homo sapiens
Source: KEA3, ARCHS4.coexp library
Content: genes co-expressed with the kinase across public RNA-seq samples

Co-expressed genes (300):
ABCA7 ABHD17A ABTB1 ACAP1 ADAM8 ADGRE3 ADGRE5 ADGRG3 AKNA ALOX5 ALPL ANKRD13D ANXA11 AP5B1 APBB1IP APOBEC3A APOBR ARAP1 ARAP3 ARHGAP25 ARHGAP27 ARHGAP30 ARHGAP4 ARHGAP45 ARHGAP9
ARHGEF1 ARHGEF18 ARRB2 ATG16L2 ATG2A ATP2A3 BCL3 BTN3A1 C5AR1 CARD11 CARMIL2 CCDC88B CCDC88C CD37 CD7 CEACAM3 CFP CLASRP CNN2 CORO1A CORO7 COTL1 CPPED1 CSF2RB CSF3R
CSK CSNK1G2 CTDSP1 CXCR1 CXCR2 CYBA CYTH1 CYTH4 DCAF15 DEF6 DENND1C DENND3 DENND4B DHX34 DNM2 DOK3 DPEP2 DYSF EFHD2 EHBP1L1 ELF4 EML3 EVI2B EVL FAM157A
FAM193B FAM53B FAM78A FBRS FCGR3B FCHO1 FCMR FFAR2 FGD3 FGR FKBP8 FLOT2 FMNL1 FPR1 FPR2 FRAT1 FRAT2 FUT7 GLT1D1 GMIP GNAI2 GNB2 GPSM3 GRK2 GRK6
GSDMD GYPC HCG27 HCK HCLS1 HDAC10 HDAC7 HELZ2 HLA-A HLA-B HLA-C HLA-E HSH2D ICAM3 IFITM2 IL16 IL17RA IL4R IL6R IMPDH1 INPP5D IRF1 IRF3 IRF7 IRF9
ITGAL ITGB2 JAML KLF13 KLF2 KMT2B LAPTM5 LCP1 LCP2 LENG8 LFNG LGALS9 LILRA1 LILRA2 LILRA5 LILRA6 LILRB2 LILRB3 LIMD2 LIMK2 LITAF LRCH4 LRP10 LRRC25 LSP1
LYN MAP3K11 MAP3K3 MARK2 MBOAT7 MED15 MED25 MEFV MKNK2 MLLT6 MMP25 MNDA MOB3A MSRB1 MVP MX2 MXD1 MYO1F MYO1G MYO9B NADK NBEAL2 NCF1 NCF1B NCF1C
NCF2 NCF4 NFAM1 NLRC5 NLRP1 NLRP12 NOP53 OGFR OSCAR P2RY13 PACS1 PARP10 PARVG PBX2 PBXIP1 PGGHG PHOSPHO1 PIK3CD PITPNM1 PKN1 PLCB2 PML PPM1F PPP1R18 PPP1R9B
PPP6R1 PREX1 PRKCD PROK2 PSD4 PSTPIP1 PTAFR PTK2B PTPN6 PXN R3HDM4 RAB43 RAC2 RARA RASAL3 RASGRP2 RASGRP4 RASSF2 RASSF5 RBM38 RGS14 RGS19 RHOG RIN3 RIPOR2
RNF166 RNF44 RPS6KA1 RXRA S1PR4 SAP25 SASH3 SBNO2 SECTM1 SELL SELPLG SEMA4D SEPTIN9 SETD1B SF1 SH3BP1 SH3BP2 SHISA5 SHKBP1 SIGIRR SIGLEC14 SIGLEC5 SIPA1 SIRPB1 SIRPB2
SLC12A9 SLC25A39 SLC45A4 SMAP2 SPI1 STAT5B STAT6 STK10 STK40 STXBP2 SUN2 SYTL1 TAP1 TAP2 TBC1D10C TCIRG1 TEPSIN TFEB TGFB1 THEMIS2 TLE3 TLR8 TMC6 TMC8 TMEM259
TNFRSF10C TNFRSF14 TNFRSF1A TNFRSF1B TRABD TRANK1 TXNIP TYK2 TYMP UBALD2 UNC13D UNC93B1 VASP VNN2 WAS WDTC1 WIPF1 XPO6 YPEL3 ZAP70 ZBTB7B ZDHHC18 ZNF467 ZNF865 ZYX

Kinase: PRKD2 (protein kinase D2)
